PAQR5 (Homo sapiens): relations recorded in curated interaction databases

PAQR5 interacts with ERGIC3 (IntAct/BioGRID) [PMID 32296183]; GPX8 (IntAct/BioGRID) [PMID 32296183]; HNF4A (BIND) [PMID 14988562]; HNRNPL (BioGRID) [PMID 28611215]; IGSF9 (IntAct/BioGRID) [PMID 32296183]; IL3RA (IntAct/BioGRID) [PMID 32296183]; LMNA (BioGRID) [PMID 24623722]; PHYHIP (IntAct/BioGRID) [PMID 26186194, 28514442, 33961781]; SGPL1 (IntAct/BioGRID) [PMID 32296183]; SYNE4 (IntAct/BioGRID) [PMID 25416956].